Organism: Homo sapiens
Source: Harmonizome dataset GO Molecular Function Annotations 2015
Set type: molecular function

Genes (18):
- CPLX1 (complexin 1)
- CPLX2 (complexin 2)
- DAPK1 (death associated protein kinase 1)
- LRRK2 (leucine rich repeat kinase 2)
- NSF (N-ethylmaleimide sensitive factor, vesicle fusing ATPase)
- RNF40 (ring finger protein 40)
- SLC6A4 (solute carrier family 6 member 4)
- SNAP25 (synaptosome associated protein 25)
- SNPH (syntaphilin)
- STXBP1 (syntaxin binding protein 1)
- STXBP3 (syntaxin binding protein 3)
- STXBP5 (syntaxin binding protein 5)
- SYBU (syntabulin)
- SYP (synaptophysin)
- SYT1 (synaptotagmin 1)
- UNC13A (unc-13 homolog A)
- VAMP2 (vesicle associated membrane protein 2)
- VAMP3 (vesicle associated membrane protein 3)

Gene list: syntaxin-1 binding
Interacting selectively and non-covalently with the SNAP receptor syntaxin-1. (Gene Ontology, GO_0017075)
Link: http://amigo.geneontology.org/amigo/term/GO:0017075
